Organism: Homo sapiens
Source: Probes & Drugs

Targets (4):
- SIGMAR1 (sigma receptor chaperone 1): biochemical pActivity 6.5
- TMEM97 (transmembrane protein 97): biochemical pActivity 5.92
- GABRA1 (gamma-aminobutyric acid type A receptor subunit alpha1): biochemical pActivity 7.71
- CFTR (CF transmembrane conductance regulator): biochemical pActivity 6.89; cellular pActivity 7.46

Compound: A-1596586
